Organism: Homo sapiens
Source: Harmonizome dataset GeneRIF Biological Term Annotations
Set type: biological term
Association: gene-biological term associations from literature-supported statements describing functions of genes
Measurement: association by literature curation

Genes (23):
- BCAP31 (B cell receptor associated protein 31)
- ERO1A (endoplasmic reticulum oxidoreductase 1 alpha)
- CAV1 (caveolin 1)
- SEL1L (SEL1L adaptor subunit of SYVN1 ubiquitin ligase)
- AMFR (autocrine motility factor receptor)
- SYT14P1 (synaptotagmin 14 pseudogene 1)
- BCL2L1 (BCL2 like 1)
- SYVN1 (synoviolin 1)
- PTGS2 (prostaglandin-endoperoxide synthase 2)
- HSPA5 (heat shock protein family A (Hsp70) member 5)
- DNAJC10 (DnaJ heat shock protein family (Hsp40) member C10)
- CFTR (CF transmembrane conductance regulator)
- DERL1 (derlin 1)
- TXNDC16 (thioredoxin domain containing 16)
- BAX (BCL2 associated X, apoptosis regulator)
- SHH (sonic hedgehog signaling molecule)
- PDIA2 (protein disulfide isomerase family A member 2)
- EDEM1 (ER degradation enhancing alpha-mannosidase like protein 1)
- NPLOC4 (NPL4 homolog, ubiquitin recognition factor)
- UFD1 (ubiquitin recognition factor in ER associated degradation 1)
- CLU (clusterin)
- VCP (valosin containing protein)
- BAK1 (BCL2 antagonist/killer 1)

Set: retrotranslocation
